microRNA set: Ptgdr
Species: Mus musculus
Database: miEAA, miRTarBase mature

microRNAs (6):
mmu-miR-466l-5p, mmu-miR-343, mmu-miR-466k, mmu-miR-881-3p, mmu-miR-466i-5p, mmu-miR-466d-5p
